# TG(18:3(6Z,9Z,12Z)/18:3(9Z,12Z,15Z)/20:3n6)

Organism: Homo sapiens
Source: Harmonizome dataset HMDB Metabolites of Enzymes
Set type: metabolite
Association: protein-metabolite associations by manual literature curation
Measurement: association by literature curation

Genes (34):
PNPLA4 MOGAT3 CEL SLC27A1 MGLL PNLIPRP1 CES1 CETP APOA5 APOC3 MOGAT2 CD36 DGAT1 LIPA APOE PLB1 CPT1B PNPLA3 LIPC CPT1A LIPG APOA1 PNLIP DGAT2 MOGAT1
CPT2 APOB PNLIPRP2 LPL LIPE P4HB MTTP APOA4 LIPF

Link: http://www.hmdb.ca/metabolites/HMDB53169
